# ZNF696 (zinc finger protein 696)

Organism: Homo sapiens
Source: ChEA3 tissue library, retina
Content: genes co-expressed with the factor in samples of this tissue

Co-expressed genes (300):
AC012358.4, DPY19L2P3, TATDN2P2, AC004980.7, RP11-317B17.4, PRMT1P1, RP11-767N6.2, AKR7A2P1, RP4-814D15.1, AC003989.4, CFAP157, PRDX2P3, SEC14L1P1, RP11-474L11.5, RP11-271C24.3, POU5F1P4, RP11-506H20.2, FAM186B, AC003989.3, SRP72P2, RP11-723O4.6, TAS1R3, LAGE3P1, BEND3P3, MISFA,
AC083875.2, CLDN20, MAPK6P3, RP5-916O11.3, AP004290.1, RP11-532F6.2, ETF1P2, ABT1P1, SPRTN, AP004289.2, ANKRD61, TAS2R18P, RP11-216N14.7, TMX2P1, HSPD1P11, MARCKSL1P1, RP11-598P20.3, PRELID1P3, AC005042.2, HNRNPRP1, RP11-484D2.3, CTD-2339M3.1, RP11-631M21.7, RP11-52I18.1, KRT18P31,
DUSP8P5, CTD-2083E4.5, KRR1P1, RP11-351O1.4, RP11-673D15.8, CRYZP1, DUTP7, AC064850.4, AC073410.1, RP11-568G11.4, H2BC20P, AC018463.4, TAS2R13, TAS2R15P, RP11-100G15.12, RP11-608O8.2, TAS2R46, RP11-160A9.3, SUMO4, NUDT13, RP3-509L4.3, SPDYA, RNF138P1, DDX18P5, EEF1A1P32,
TFB1M, KRT18P63, AC074338.4, RP11-380G5.3, RIMKLBP2, NTAN1P2, ANGPTL3, TMEM243, RP11-631M6.3, SUGT1P2, RP1-179N16.3, PDSS1P1, TAS2R19, RP11-801G16.2, SYCP3, RP11-337A23.5, RNF103-CHMP3, ACTG1P20, RP4-814D15.2, GUSBP4, TUBA3D, TAS2R12P, ZBTB8OSP1, AC011406.2, RP4-591B8.2,
NPM1P26, RP11-576C12.1, TMEM14EP, RPL12P31, RP11-673D15.7, GPR52, AC073052.1, RP11-30L15.4, RP11-820K3.4, RP11-209D20.2, RP11-974F13.5, RBM22P4, BRD7P4, RP11-456P18.2, RP11-384B12.3, RP11-508N12.3, SMARCE1P1, RP11-477E3.2, TAS2R31, AC007256.5, FDXACB1, RP11-697N18.3, FAM217A, CTD-2381F24.1, RP3-476K8.4,
FCF1P5, PHB1P6, RP11-677N16.1, TNPO1P1, RP11-87O11.1, FABP7P1, OSBPL9P4, TMEM177, RP11-767L7.1, ZNF485, MARS2, RP11-420K10.1, POGLUT2P1, URB2, RP11-451H23.1, RP11-355O1.7, RP11-439E19.6, RP4-682C21.2, RP11-188C12.2, PNPT1P1, PIGFP2, RP11-214J9.1, RP11-27I1.4, TAS2R63P, TAS2R50,
CTD-2301A4.3, RPS7P15, RP11-312B8.2, RAD17P2, RP11-12A20.4, SLC25A15, RP11-340I6.6, SETP5, AURKAP1, HMGN1P12, PFN1P8, OR7E126P, CRIPTOP5, RP11-731D1.1, RP11-573M3.3, RP11-603K19.1, KRT8P29, RP11-307N16.6, CHRNG, PHKG1, RP11-293A21.2, RP11-568G11.5, TAS2R14, RP4-633I8.3, AC006042.8,
PRSS48, RP11-378J18.6, RP11-430C7.2, RP11-397P13.7, RP3-415N12.1, SLC2A3P4, EGLN3P1, RP3-468K18.6, PP2D1, PHB1P12, RP5-966M1.7, LRRFIP1P1, NRBF2P5, RP4-728D4.3, ENPP7P4, RP11-114M5.1, PPP1R26P1, AC010900.2, RPL29P14, TAS2R20, C1GALT1P1, PDCD11, RP5-849H19.2, TAF9BP1, RPL39P26,
RP4-800M22.2, EEF1B2P7, CNTF, CCDC142, RP11-393I2.2, TCL1A, CLDN18, RP11-21M7.2, AC090945.1, RP3-525L6.2, RP11-477L16.2, RP11-392O18.2, UBE2FP3, RP11-252I14.2, RP11-384B12.2, HEATR1, CBX5P1, PHB1P4, RWDD4P1, BRPF1, ANKRD18CP, OSTCP8, MRPL22P1, RP11-453E17.3, RPL7P7,
SUMO2P16, RP11-627K11.3, PRKDC, RPS27P16, RP3-472M2.2, AC140076.1, RP11-504G3.4, VDAC1P7, RP11-677M14.6, RP11-476C8.2, RP11-290L1.4, RP11-63K6.1, OFD1P17, AC079807.3, AP004289.1, RP11-491H9.4, AC092881.1, RP11-767L7.2, RP4-566D2.1, KNOP1P2, SNRPGP18, AC002429.4, RBBP4P2, MCCD1, RP11-211A18.2,
RP11-529H22.1, RP11-62C3.8, CHCHD4P5, TTC36, AC007790.4, ATP1B1P1, GUSBP3, ZNF239, ST3GAL1P1, ABT1, RP11-1174L13.2, GEMIN5, TAS2R64P, SETP10, ZBTB12BP, RP11-201O14.1, KRT8P39, RP11-95I19.2, NPM1P29, RP11-173G21.1, SDHAP2, DDX18P1, RP11-956A19.1, RP11-210N13.1, ANAPC1,
MAMDC4, CTD-2062A1.2, QRSL1P3, RP11-445J14.1, COX7CP1, OSBPL9P5, DZIP1L, RP11-381E24.1, CTD-2302E22.5, RP11-453E17.4, RP11-820K3.2, RPSAP16, TRPM5, STX19, RP11-486G15.1, RP11-15K19.2, RPLP1P13, RP11-577H5.1, CHRNA10, SH2B2, GDI2P2, SLC35E2A, CENPP, TRIM35, UTP15
